UGGAGUC
Homo sapiens, miEAA, miRBase Seed family mature

microRNAs (2):
- hsa-miR-3198
- hsa-miR-4309
